interleukin-10 receptor complex
Gallus gallus, Gene Ontology annotations

A protein complex that binds interleukin-10 (IL-10) and that consists of, at a minimum, a dimeric interleukin, an alpha and a beta chain as well as optional additional kinase subunits. The alpha chain binds IL-10 with high affinity and subsequently binds the common beta receptor chain that forms part of multiple interleukin receptors.

Identifier: GO:1905571
Synonyms: IL-10 receptor complex; IL-10-receptor complex; IL10 receptor complex; interleukin-10-receptor complex
Parent terms: is a signaling receptor complex
Aspect: cellular component
Evidence codes: IEA electronic annotation

Genes annotated directly (2):
- IL10 (interleukin 10): part of, IEA
- IL10RB (interleukin 10 receptor subunit beta): part of, IEA
